Organism: Mus musculus
Source: Gene Ontology annotations
Aspect: biological process
Evidence codes: IDA direct assay; IEA electronic annotation; IMP mutant phenotype; ISO sequence orthology; ISS sequence or structural similarity

Genes annotated directly (12):
- Edn1 (endothelin 1): involved in, IDA (occurs in ovary) PMID:19111534
- Ednra (endothelin receptor type A): involved in, IDA (occurs in ovary) PMID:19111534
- Efna5 (ephrin A5): acts upstream of or within, IDA PMID:23242526
- Epha3 (Eph receptor A3): acts upstream of or within, IDA PMID:23242526
- Epha5 (Eph receptor A5): acts upstream of or within, IDA PMID:23242526
- Epha8 (Eph receptor A8): acts upstream of or within, IDA PMID:23242526
- Fshr (follicle stimulating hormone receptor): involved in, ISS; IEA; ISO
- Gata4 (GATA binding protein 4): acts upstream of or within, IDA PMID:9231805
- Inhba (inhibin beta-A): involved in, ISO; IEA
- Notch1 (notch 1): involved in, IEA; ISO
- Pde4d (phosphodiesterase 4D, cAMP specific): acts upstream of or within, IMP (occurs in granulosa cell) PMID:10518565
- Ppargc1a (peroxisome proliferative activated receptor, gamma, coactivator 1 alpha): involved in, ISO

Genes annotated directly: involved in, IEA (6):
Akr1c18, Gata1, Gclc, Gclm, Por, Star

GO term: cellular response to follicle-stimulating hormone stimulus
Any process that results in a change in state or activity of a cell (in terms of movement, secretion, enzyme production, gene expression, etc.) as a result of a follicle-stimulating hormone stimulus.
Identifier: GO:0071372
Synonyms: cellular response to follicle stimulating hormone stimulus; cellular response to FSH stimulus
Parent terms: is a response to follicle-stimulating hormone; is a cellular response to gonadotropin stimulus
